# pre-miRNA processing (GO:0031054)

Organism: Caenorhabditis elegans
Source: WormEnrichr library GO Biological Process GeneRIF
Set type: genes linked to the term through PubMed papers that mention both

Genes (24):
glh-1, pash-1, alg-1, rack-1, prg-1, let-7, adr-2, dcr-1, xrn-2, ncl-1, fib-1, alg-2, lin-42, ain-1, teg-1, drh-1, ain-2, drsh-1, adr-1, ced-3, pup-2, ddx-23, mir-35, lin-28
